Organism: Homo sapiens
Source: Harmonizome dataset HMDB Metabolites of Enzymes
Set type: metabolite
Association: protein-metabolite associations by manual literature curation
Measurement: association by literature curation

Genes (34):
CD36 P4HB MOGAT3 CPT1B APOE SLC27A1 APOA1 APOA5 LIPC CPT1A DGAT2 LIPA APOA4 PLB1 PNLIPRP2 LPL CEL MOGAT1 PNLIP LIPF PNPLA3 MOGAT2 CETP LIPG PNLIPRP1
MTTP CPT2 LIPE APOC3 CES1 PNPLA4 MGLL DGAT1 APOB

Gene list: TG(22:5(4Z,7Z,10Z,13Z,16Z)/22:5(7Z,10Z,13Z,16Z,19Z)/22:5(4Z,7Z,10Z,13Z,16Z))
Link: http://www.hmdb.ca/metabolites/HMDB55125
